spermatogenic failure 25
Homo sapiens, Alliance of Genome Resources disease annotations

A spermatogenic failure characterized by maturation arrest at the primary spermatocyte stage resulting in severe oligozoospermia or azoospermia, small testes, and infertility that has material basis in homozygous or compound heterozygous mutation in the TEX15 gene on chromosome 8p12.

Identifier: DOID:0111920
Synonyms: SPGF25
Parent terms: is a autosomal recessive disease; is a spermatogenic failure
Evidence codes: IAGP association of genotype and phenotype

Associated genes (1):
- TEX15 (testis expressed 15, meiosis and synapsis associated): implicated, IAGP
